Organism: Homo sapiens
Source: Human Phenotype Ontology gene annotations

Genes with this phenotype in their diseases (1):
- FREM1 (FRAS1 related extracellular matrix 1): oculotrichoanal syndrome (OMIM:248450)

Phenotype: Corneopalpebral synechiae
An adhesion between the conjunctiva of the eyelid and the cornea.
Identifier: HP:6000101
Parent terms: is a Abnormal cornea morphology; is a Abnormal eyelid morphology
